# autosomal recessive distal hereditary motor neuronopathy 4

Organism: Homo sapiens
Source: Alliance of Genome Resources disease annotations
Evidence codes: IAGP association of genotype and phenotype

An autosomal recessive distal hereditary motor neuronopathy characterized by onset in early childhood of rapidly progressing proximal muscle weakness with an early involvement of foot and hand muscles that has material basis in homozygous or compound heterozygous mutation in PLEKHG5 on 1p36.31.

Associated genes (1):
- PLEKHG5 (pleckstrin homology and RhoGEF domain containing G5): implicated, IAGP

Identifier: DOID:0111213
Synonyms: autosomal recessive distal spinal muscular atrophy 4; autosomal recessive distal spinal muscular atrophy type 4; autosomal recessive lower motor neuron disease with childhood onset; distal hereditary motor neuropathy, autosomal recessive 4; distal spinal muscular atrophy type 4; DSMA4
Parent terms: is a autosomal recessive distal hereditary motor neuronopathy
